Organism: Sus scrofa
Source: Gene Ontology annotations
Aspect: biological process
Evidence codes: IEA electronic annotation

Genes annotated directly (1):
- CDA (cytidine deaminase): involved in, IEA

Further genes annotated to more specific terms (29):
- A0A287AZQ6
- A0A5G2QF48
- AK3 (adenylate kinase 3)
- CAD (carbamoyl-phosphate synthetase 2, aspartate transcarbamylase, and dihydroorotase)
- CMPK1 (cytidine/uridine monophosphate kinase 1)
- CTPS1 (CTP synthase 1)
- CTPS2 (CTP synthase 2)
- DHODH (dihydroorotate dehydrogenase (quinone))
- DPYD (dihydropyrimidine dehydrogenase)
- DPYS (dihydropyrimidinase)
- ENTPD4 (ectonucleoside triphosphate diphosphohydrolase 4)
- ENTPD6 (ectonucleoside triphosphate diphosphohydrolase 6)
- ENTPD7 (ectonucleoside triphosphate diphosphohydrolase 7)
- NME1 (NME/NM23 nucleoside diphosphate kinase 1)
- NME2 (NME/NM23 nucleoside diphosphate kinase 2)
- NME3 (NME/NM23 nucleoside diphosphate kinase 3)
- NME4 (NME/NM23 nucleoside diphosphate kinase 4)
- NME5 (NME/NM23 family member 5)
- NME6 (NME/NM23 nucleoside diphosphate kinase 6)
- NME7 (NME/NM23 family member 7)
- NME9 (NME/NM23 family member 9)
- NT5C (5', 3'-nucleotidase, cytosolic)
- NT5M (5',3'-nucleotidase, mitochondrial)
- UCK1 (uridine-cytidine kinase 1)
- UCK2 (uridine-cytidine kinase 2)
- UCKL1 (uridine-cytidine kinase 1 like 1)
- UMPS (uridine monophosphate synthetase)
- UPP1 (uridine phosphorylase 1)
- UPP2 (uridine phosphorylase 2)

GO term: pyrimidine ribonucleotide metabolic process
The chemical reactions and pathways involving a pyrimidine ribonucleotide, a compound consisting of nucleoside (a pyrimidine base linked to a ribose sugar) esterified with a phosphate group at either the 3' or 5'-hydroxyl group of the sugar.
Identifier: GO:0009218
Synonyms: pyrimidine ribonucleotide metabolism
Parent terms: is a pyrimidine nucleotide metabolic process; is a ribonucleotide metabolic process
Child terms with annotated genes: pyrimidine ribonucleotide biosynthetic process (22); pyrimidine ribonucleotide catabolic process (9); CMP metabolic process (7); CTP metabolic process (17); TMP metabolic process (3); UDP metabolic process (6); UMP metabolic process (13); UTP metabolic process (11); CDP metabolic process (2)
